BAZ2A (bromodomain adjacent to zinc finger domain 2A)
Homo sapiens, ChEA3 tissue library, prostate

Content: genes co-expressed with the factor in samples of this tissue

Co-expressed genes (300):
EP400 SMARCC2 SETD1B KMT2D SRCAP KMT2B CRAMP1 TPCN1 ZNF618 NCOR2 MLXIP ADCY6 SRRM2 MLLT6 PACS1 TRRAP PROSER3 TNRC18 BICRA RAB11FIP3 MAP3K12 LRP1 CREBBP ULK1 ZZEF1
PKD1P6 POLE MEGF8 PPP1R13B HERC2 ZNF276 ANKRD52 FOXK1 TRPV1 MSI1 SGSM2 MAPK8IP3 MBD6 SYMPK CIC SAMD4B MED13L FBRSL1 BAHCC1 RBM33 BCORL1 MEF2D MYO18A TEP1 SIK2
RASA4 ZNF609 HTT PACS2 HECTD4 PHF21A SYNGAP1 TACC2 IGSF9B DNAH1 UNC13B POU6F1 UBE3B FAM193A GOLGA3 FOXJ2 DDX39B ATXN2 DIP2C SH2B1 CLEC16A DMWD LA16C-431H6.6 ZCCHC14 GIGYF1
TP53BP1 UBR4 ZNF592 SGSH DOCK1 PI4KAP2 LRRC37A4P AFDN ASXL1 RP11-958N24.1 HIF1AN KLHDC4 KATNIP RP11-5A19.5 PKD1P1 AMBRA1 MNT OBSCN CUX1 SPPL2B KLC1 PLEKHM1P1 LMTK2 ZNF710 EP400P1
KDM2A CYTH2 CALCOCO1 CGN ATN1 ERC1 EHMT1 SSH1 PKD1 YLPM1 ACIN1 TSC1 LENG8 SETD1A WNK1 SFSWAP EME2 FAM222B ZBTB16 RREB1 STAT6 TSC2 PBLD ACCS MGRN1
KLHL36 SYT17 SOX13 POGZ TBC1D8 BRD4 RAPGEF1 ZMIZ2 MICAL3 FBRS PITPNM2 ARID1A DIP2A SDHAP2 MON2 ZNF862 SEC31B SFMBT2 CAMTA2 DNHD1 CEP170B NPIPB3 DOT1L GTF2I HDAC5
ZBTB7A IRS2 CLMN NISCH ABL1 TUBGCP6 IGF1R DOCK6 VPS53 PPP1R37 ZC3H4 AFG3L1P ZBTB4 IKZF4 COL27A1 LATS2 NLGN2 NCKAP5L NID2 CTDSP2 SON MAN2C1 OPA3 CTIF SIPA1L3
ASH1L ZNF496 MUM1 RAI1 NAV1 KDM4B STAG3L3 SPPL3 PPP6R2 INSR MYO9B CHD2 PIEZO1 PLEKHG2 NUMA1 PRRC2B NPIPA1 GTPBP1 ZFC3H1 TNRC6A SVIL NBEA KANSL1 GSDMB GATAD2B
CUX2 MARK2 SEC16A IGHMBP2 DMPK TMEM120B RNF213 EXD3 LMF1 NATD1 CSNK1D SEMA4D MVP MIDEAS ATF7 UBAP1L EZH1 NPIPB5 SAFB2 HSF4 PTPRS PRR12 TMEM63A CAMK1D PALM
MAPKAPK5 SIK3 AKAP13 SUPT6H CASTOR3P CACNA1C ARHGEF37 GAK SF1 TNS2 ARHGEF17 BRPF3 RFX1 KMT2A ANKRD11 IL10RA RBMS2 KIF16B RPTOR STAG3L5P ARHGAP35 SDK1 MTA1 ARHGAP17 EVC
SYNRG NUMBL HDAC4 CGNL1 NRDE2 PLEKHA7 AKNA BRD1 ATP6V0A1 WNK2 FNBP1 SPTAN1 SLC16A8 TNRC6C GRIN2D LONRF2 ARHGEF7 RGS12 SPEN LTBP3 WDR59 SMG6 PHLPP1 ATXN1L RP11-514P8.6
CRTC3 BAIAP2L2 TSPOAP1 SHANK2 EPG5 MCF2L ARPIN BCAM PML CDS2 MAML3 EP300 MSH5 MRTFB NFIC VPS13D ZC3H18 SP1 RP11-231C14.4 MARF1 TFDP2 DACH1 HDAC7 RIN3 PROCA1
